microRNA set: CIDEC
Species: Homo sapiens
Database: miEAA, miRTarBase mature

microRNAs (14):
hsa-miR-32-5p hsa-miR-363-3p hsa-miR-548aw hsa-miR-4717-3p hsa-miR-137-3p hsa-miR-889-3p hsa-miR-518a-5p hsa-miR-95-5p hsa-miR-92b-3p hsa-miR-527 hsa-miR-25-3p hsa-miR-92a-3p hsa-miR-367-3p hsa-miR-32-3p
